NuRD complex binding
Mus musculus, Gene Ontology annotations

Binding to a NuRD complex.

Identifier: GO:0120325
Parent terms: is a protein-containing complex binding
Aspect: molecular function
Evidence codes: IEA electronic annotation; ISO sequence orthology; ISS sequence or structural similarity

Genes annotated directly (3):
- Pwwp2a (PWWP domain containing 2A): enables, ISS; IEA; ISO
- Pwwp2b (PWWP domain containing 2B): enables, ISS; IEA; ISO
- Zfp827 (zinc finger protein 827): enables, ISS; ISO
